Organism: Homo sapiens
Source: DrugCentral

Targets (7):
- ABCB1 (ATP binding cassette subfamily B member 1): pKm 3.703; transporter
- GABRA1 (gamma-aminobutyric acid type A receptor subunit alpha1): allosteric modulator; mechanism of action; pKi 7.68; ion channel
- GABRA2 (gamma-aminobutyric acid type A receptor subunit alpha2): pKi 6.39; ion channel
- GABRA3 (gamma-aminobutyric acid type A receptor subunit alpha3): pKi 6.01; ion channel
- GABRB2 (gamma-aminobutyric acid type A receptor subunit beta2): positive allosteric modulator; mechanism of action; pEC50 6.703; ion channel
- GABRB3 (gamma-aminobutyric acid type A receptor subunit beta3): positive allosteric modulator; mechanism of action; pKi 6.807; ion channel
- GABRG2 (gamma-aminobutyric acid type A receptor subunit gamma2): positive allosteric modulator; mechanism of action; pEC50 6.703; ion channel

Compound: zolpidem
